positive regulation of complement activation (GO:0045917)
Homo sapiens, miEAA, GO Annotations indirect mature

microRNAs (10):
hsa-miR-106a-5p, hsa-miR-204-5p, hsa-miR-21-5p, hsa-miR-24-3p, hsa-miR-26a-5p, hsa-miR-27a-3p, hsa-miR-27b-3p, hsa-miR-484, hsa-miR-877-3p, hsa-miR-887-3p
